Organism: Homo sapiens
Source: Harmonizome dataset HMDB Metabolites of Enzymes
Set type: metabolite
Association: protein-metabolite associations by manual literature curation
Measurement: association by literature curation

Genes (34):
- SLC27A1 (solute carrier family 27 member 1)
- PNLIP (pancreatic lipase)
- PNPLA4 (patatin like domain 4, phospholipase and triacylglycerol lipase)
- MOGAT2 (monoacylglycerol O-acyltransferase 2)
- MTTP (microsomal triglyceride transfer protein)
- APOA1 (apolipoprotein A1)
- CPT2 (carnitine palmitoyltransferase 2)
- APOA4 (apolipoprotein A4)
- MOGAT3 (monoacylglycerol O-acyltransferase 3)
- CETP (cholesteryl ester transfer protein)
- CPT1B (carnitine palmitoyltransferase 1B)
- APOC3 (apolipoprotein C3)
- CEL (carboxyl ester lipase)
- CPT1A (carnitine palmitoyltransferase 1A)
- LPL (lipoprotein lipase)
- DGAT2 (diacylglycerol O-acyltransferase 2)
- APOB (apolipoprotein B)
- MGLL (monoglyceride lipase)
- PNLIPRP2 (pancreatic lipase related protein 2 (gene/pseudogene))
- APOE (apolipoprotein E)
- APOA5 (apolipoprotein A5)
- LIPA (lipase A, lysosomal acid type)
- CES1 (carboxylesterase 1)
- LIPG (lipase G, endothelial type)
- DGAT1 (diacylglycerol O-acyltransferase 1)
- PNPLA3 (patatin like domain 3, 1-acylglycerol-3-phosphate O-acyltransferase)
- PNLIPRP1 (pancreatic lipase related protein 1)
- LIPE (lipase E, hormone sensitive type)
- LIPF (lipase F, gastric type)
- CD36 (CD36 molecule (CD36 blood group))
- PLB1 (phospholipase B1)
- MOGAT1 (monoacylglycerol O-acyltransferase 1)
- P4HB (prolyl 4-hydroxylase subunit beta)
- LIPC (lipase C, hepatic type)

Gene set: TG(20:3(5Z,8Z,11Z)/18:1(11Z)/24:1(15Z))
Link: http://www.hmdb.ca/metabolites/HMDB51033
